Organism: Homo sapiens
Source: Harmonizome dataset CCLE Cell Line Proteomics
Set type: cell line
Association: gene-cell line associations by differential expression of genes across cell lines
Measurement: protein expression by mass spectrometry

Genes (325):
HMGN2, CA5B, GEN1, AKT1S1, NXT2, GPANK1, SLC6A2, ZBTB24, BRI3, APOOL, MSL1, AP5Z1, LSM10, NRIP1, C1orf174, UTP23, TCEAL5, ACTR8, NEDD1, GPN3, TOMM5, RECK, GSTT1, TIMP2, PFDN1,
NOC4L, CRIP2, SLC38A12, LAMA4, PPTC7, TPM2, XPA, NDUFS3, TMOD2, FBXO2, MIS18BP1, TMEM238, SQLE, TPRG1L, MIPOL1, SYNPO, COG6, PKM, ZNF410, VEZF1, ACADSB, CAST, WDR59, CORO2B, SLC15A4,
DCLK3, CALML3, PLBD1, CHMP2B, ERCC6, COPS4, JCAD, SMC3, PRKACB, CRYBG2, RAB11FIP1, BOP1, RBMXL1, EXOSC10, SCARB1, MED10, NNT, GNA12, VPS51, LSP1, GIT2, GLS, RRM2, STC2, RAB3C,
MARCHF5, NUDT21, APOC1, DXO, USP1, APC2, FNTB, TTK, AP1S2, PRR14, MYO1C, ECH1, UACA, HYAL1, HSPA4L, PPP1R21, IFT70A, ARPC3, ADIPOR1, DTNA, MLLT11, CARD11, CRABP2, PPM1E, FRMD6,
ZFTRAF1, DOCK4, HNRNPL, MRPS24, CHML, KDM4A, LGALS9, CDC16, ELF1, ACSS2, KCTD18, NAA38, CCT6A, DPH1, CARMIL2, CENPS, TBC1D22A, GINS1, CDC25B, CAPZB, XRN2, AMBRA1, CCNDBP1, POLE, ANKRD28,
SPOCK1, ITGB5, HSPA14, AGL, ABLIM2, LRBA, C2CD3, OPTN, COPB1, LAMTOR1, GAMT, TWSG1, CKS1B, ARHGAP17, PRPSAP2, IREB2, FTSJ3, PREB, LIMA1, OPA3, SS18L1, ATF6B, PPP1R2, CGGBP1, PAIP2,
GORASP2, DDI2, SRGAP3, ZBTB33, USO1, MYH2, TGM5, SNRPE, SAFB, SLC38A5, MAPK8IP3, SFSWAP, BNIP3, LACTB2, TMEM248, HMGA2, EIF4E, AFDN, CAPZA1, BHLHE41, VAMP5, STAM, DESI1, UHRF2, IGF2R,
CLN8, SLC25A6, NDUFA3, ATRN, TNFSF13B, FKBP14, IPO4, PTAR1, PHF21A, MOB4, ZHX2, ELOVL5, ALKBH7, WDR20, FAM120A, TLR9, HMGN1, CHD6, HPS5, MRFAP1, HSDL2, EIF5B, OPHN1, MTSS1, TENT2,
COMMD9, CNPY3, RUBCN, INF2, ANLN, PIP5K1C, ALG6, IPO5, OXA1L, RANBP1, RAD50, VMA21, MAN2A1, KDM1B, RMP64, UPF2, SPRY4, CASP9, MRE11, CCDC88B, JAGN1, MRPL50, TUBA3C, CPA4, PKN1,
NOA1, KITLG, CTNNBL1, PODXL2, PDK1, GALT, SYNC, RABGAP1, PSMD2, KLF16, SACK1D, MICB, PLXNB3, PSMD1, GMEB1, SEZ6L2, INPP5B, PSMB10, MRPL19, SAC3D1, ALDH1A1, TOMM22, ZWILCH, DSTN, DGUOK,
NUDCD3, OAS2, PLPP3, DHX34, ACOT4, PCMT1, SPG21, ATP23, RPS3A, GMNN, DCTN6, USP7, MLX, S100A6, LMNB2, PNKP, ADCY9, RMDN1, R3HDM4, RETSAT, TPM4, RBM33, DCUN1D4, SLC25A20, STX16,
ANXA3, IFIT5, DHX35, PHF8, RAB32, GAPVD1, NOMO2, CDK5RAP2, EIF3J, FAM111A, LYRM2, ARHGDIA, UTP6, SUPT16H, ARGLU1, AP5M1, BPNT1, UBXN1, MRPS9, RABEP1, CDK5RAP1, PMEL, PARD3, NACC1, POLRMT,
TSLIG3A, ACTR10, CENPC, KDM3A, B4GALT7, ZDHHC2, INA, ARL1, TPD52L2, NHS, SPN, CWC22, ZNG1A, CHTF18, KHDRBS1, FAT2, NGDN, TIA1, TTPAL, EIF5, QPRT, FNDC3B, LYRM7, KRT5, TCF7L2

Set: NCIH2122_LUNG
Lung Adenocarcinoma cell line (Cancer Cell Line Encyclopedia)
Link: https://depmap.org/portal/cell_line/NCIH2122_LUNG
